Organism: Homo sapiens
Source: miEAA, GO Annotations indirect mature

microRNAs (188):
hsa-miR-10a-5p hsa-miR-10b-5p hsa-miR-1247-3p hsa-miR-125b-5p hsa-miR-1264 hsa-miR-1269a hsa-miR-1269b hsa-miR-1270 hsa-miR-1285-3p hsa-miR-1292-3p hsa-miR-1298-3p hsa-miR-1324 hsa-miR-140-3p hsa-miR-148a-3p hsa-miR-1827 hsa-miR-183-5p hsa-miR-18b-3p hsa-miR-1910-3p hsa-miR-196a-3p hsa-miR-203b-3p hsa-miR-20b-3p hsa-miR-2114-5p hsa-miR-2116-3p hsa-miR-2467-3p hsa-miR-2467-5p
hsa-miR-25-3p hsa-miR-26b-5p hsa-miR-27b-5p hsa-miR-3166 hsa-miR-3183 hsa-miR-3187-5p hsa-miR-3188 hsa-miR-32-5p hsa-miR-335-5p hsa-miR-339-5p hsa-miR-3612 hsa-miR-3613-3p hsa-miR-3616-5p hsa-miR-3622b-5p hsa-miR-363-3p hsa-miR-3663-5p hsa-miR-3664-3p hsa-miR-367-3p hsa-miR-371a-5p hsa-miR-371b-5p hsa-miR-372-5p hsa-miR-373-5p hsa-miR-377-5p hsa-miR-3914 hsa-miR-3975
hsa-miR-3978 hsa-miR-4252 hsa-miR-4257 hsa-miR-4279 hsa-miR-4302 hsa-miR-431-5p hsa-miR-4310 hsa-miR-4316 hsa-miR-432-5p hsa-miR-4421 hsa-miR-4426 hsa-miR-4433a-3p hsa-miR-4476 hsa-miR-4509 hsa-miR-4517 hsa-miR-4529-3p hsa-miR-4537 hsa-miR-455-3p hsa-miR-4647 hsa-miR-4649-3p hsa-miR-4662b hsa-miR-4668-5p hsa-miR-4680-5p hsa-miR-4683 hsa-miR-4695-5p
hsa-miR-4714-3p hsa-miR-4715-3p hsa-miR-4722-5p hsa-miR-4723-3p hsa-miR-4723-5p hsa-miR-4733-3p hsa-miR-4733-5p hsa-miR-4746-3p hsa-miR-4768-3p hsa-miR-4786-3p hsa-miR-4793-3p hsa-miR-4797-5p hsa-miR-485-5p hsa-miR-5008-5p hsa-miR-5009-5p hsa-miR-500a-3p hsa-miR-508-5p hsa-miR-5093 hsa-miR-510-3p hsa-miR-510-5p hsa-miR-5186 hsa-miR-5189-5p hsa-miR-5191 hsa-miR-5197-5p hsa-miR-539-5p
hsa-miR-548aa hsa-miR-548ao-5p hsa-miR-548ap-3p hsa-miR-548as-3p hsa-miR-548at-3p hsa-miR-548ax hsa-miR-548ay-3p hsa-miR-548t-3p hsa-miR-556-5p hsa-miR-5585-5p hsa-miR-5586-3p hsa-miR-5588-3p hsa-miR-561-5p hsa-miR-5690 hsa-miR-5698 hsa-miR-5699-3p hsa-miR-570-3p hsa-miR-573 hsa-miR-593-5p hsa-miR-6085 hsa-miR-6086 hsa-miR-6089 hsa-miR-612 hsa-miR-616-5p hsa-miR-620
hsa-miR-629-5p hsa-miR-6499-3p hsa-miR-650 hsa-miR-6503-3p hsa-miR-6511a-5p hsa-miR-6512-3p hsa-miR-6516-5p hsa-miR-658 hsa-miR-661 hsa-miR-665 hsa-miR-671-5p hsa-miR-6715a-3p hsa-miR-6720-3p hsa-miR-6720-5p hsa-miR-6731-3p hsa-miR-6746-5p hsa-miR-6749-3p hsa-miR-6769b-3p hsa-miR-6771-5p hsa-miR-6776-3p hsa-miR-6776-5p hsa-miR-6780a-3p hsa-miR-6801-5p hsa-miR-6807-5p hsa-miR-6808-5p
hsa-miR-6817-3p hsa-miR-6825-5p hsa-miR-6828-5p hsa-miR-6830-5p hsa-miR-6839-3p hsa-miR-6840-3p hsa-miR-6843-3p hsa-miR-6845-3p hsa-miR-6848-3p hsa-miR-6849-3p hsa-miR-6851-3p hsa-miR-6860 hsa-miR-6861-5p hsa-miR-6870-5p hsa-miR-6873-3p hsa-miR-6876-5p hsa-miR-6881-3p hsa-miR-6884-5p hsa-miR-6893-5p hsa-miR-7110-3p hsa-miR-7111-3p hsa-miR-7111-5p hsa-miR-7157-5p hsa-miR-7158-3p hsa-miR-759
hsa-miR-766-3p hsa-miR-7703 hsa-miR-7977 hsa-miR-8058 hsa-miR-8064 hsa-miR-8065 hsa-miR-873-5p hsa-miR-877-3p hsa-miR-92a-3p hsa-miR-92b-3p hsa-miR-939-3p hsa-miR-940 hsa-miR-944

microRNA set: detection of chemical stimulus involved in sensory perception of smell (GO:0050911)
